Organism: Rattus norvegicus
Source: Gene Ontology annotations
Aspect: biological process
Evidence codes: IMP mutant phenotype

Genes annotated directly (1):
- Ncf1 (neutrophil cytosolic factor 1): involved in, IMP PMID:21275845

Further genes annotated to more specific terms (6):
Dusp10, Slamf8, Lbp, Ins2, Grn, Rps19

GO term: regulation of respiratory burst involved in inflammatory response
Any process that modulates the rate, frequency or extent of a phase of elevated metabolic activity, during which oxygen consumption increases made as a defense response ; this leads to the production, by an NADH dependent system, of hydrogen peroxide (H2O2), superoxide anions and hydroxyl radicals.
Identifier: GO:0060264
Parent terms: is a regulation of immune effector process; is a regulation of innate immune response; is a regulation of inflammatory response; is a regulation of multicellular organismal process; is a regulation of respiratory burst
Regulates: regulates respiratory burst involved in inflammatory response
Child terms with annotated genes: positive regulation of respiratory burst involved in inflammatory response (2); negative regulation of respiratory burst involved in inflammatory response (5)
